Organism: Candida albicans SC5314
Source: Gene Ontology annotations
Aspect: biological process
Evidence codes: IBA biological aspect of ancestor; IEA electronic annotation; ISS sequence or structural similarity

Genes annotated directly (5):
- CAALFM_C107840WA (nicotinate-nucleotide diphosphorylase (carboxylating)): involved in, IBA
- CAALFM_C113270WA (nicotinamide-nucleotide adenylyltransferase): acts upstream of or within, IEA
- CAALFM_C201530CA (glutamine-dependent NAD(+) synthetase): involved in, IBA
- NPT1 (nicotinate phosphoribosyltransferase): acts upstream of or within, IEA
- PRS1 (ribose phosphate diphosphokinase subunit): acts upstream of or within, ISS PMID:8553701

Further genes annotated to more specific terms (7):
BNA31 BNA4 CAALFM_C108490WA CAALFM_C500800CA CAALFM_CR00350WA CAALFM_CR05440WA PNP1

GO term: NAD+ biosynthetic process
The chemical reactions and pathways resulting in the formation of nicotinamide adenine dinucleotide (NAD+), a coenzyme that interconverts with its reduced form, NADH, in many redox and catabolic reactions. NAD+ is derived from various sources including vitamin B3.
Identifier: GO:0009435
Synonyms: NAD (oxidized) biosynthesis; NAD (oxidized) biosynthetic process; NAD (reduced) biosynthesis; NAD (reduced) biosynthetic process; NAD anabolism; NAD biosynthesis
Parent terms: is a purine nucleotide biosynthetic process; is a nicotinamide nucleotide biosynthetic process; is a NAD+ metabolic process
Child terms with annotated genes: 'de novo' NAD+ biosynthetic process from L-tryptophan (6); NAD+ biosynthetic process via the salvage pathway (4)
